PCF11
Homo sapiens, miEAA, NPInter mature

microRNAs (127):
- hsa-miR-10a-3p
- hsa-miR-10b-3p
- hsa-miR-1205
- hsa-miR-1237-3p
- hsa-miR-1248
- hsa-miR-126-3p
- hsa-miR-128-3p
- hsa-miR-1284
- hsa-miR-1291
- hsa-miR-1298-5p
- hsa-miR-1301-3p
- hsa-miR-1323
- hsa-miR-138-2-3p
- hsa-miR-139-3p
- hsa-miR-153-3p
- hsa-miR-16-2-3p
- hsa-miR-181b-5p
- hsa-miR-181c-3p
- hsa-miR-181d-5p
- hsa-miR-186-3p
- hsa-miR-190a-5p
- hsa-miR-190b-5p
- hsa-miR-195-3p
- hsa-miR-199a-3p
- hsa-miR-199b-3p
- hsa-miR-200b-3p
- hsa-miR-200c-3p
- hsa-miR-203a-3p
- hsa-miR-205-3p
- hsa-miR-214-3p
- hsa-miR-216a-3p
- hsa-miR-218-1-3p
- hsa-miR-218-2-3p
- hsa-miR-22-3p
- hsa-miR-223-3p
- hsa-miR-224-3p
- hsa-miR-25-3p
- hsa-miR-27a-3p
- hsa-miR-27b-3p
- hsa-miR-300
- hsa-miR-302c-3p
- hsa-miR-3065-3p
- hsa-miR-3119
- hsa-miR-3120-3p
- hsa-miR-3129-5p
- hsa-miR-3133
- hsa-miR-3143
- hsa-miR-3144-3p
- hsa-miR-3148
- hsa-miR-3149
- hsa-miR-3157-5p
- hsa-miR-3163
- hsa-miR-3171
- hsa-miR-32-3p
- hsa-miR-3201
- hsa-miR-335-3p
- hsa-miR-34b-3p
- hsa-miR-363-3p
- hsa-miR-367-3p
- hsa-miR-376c-3p
- hsa-miR-377-3p
- hsa-miR-381-3p
- hsa-miR-412-3p
- hsa-miR-421
- hsa-miR-4269
- hsa-miR-4276
- hsa-miR-4282
- hsa-miR-429
- hsa-miR-449c-3p
- hsa-miR-450b-3p
- hsa-miR-466
- hsa-miR-485-3p
- hsa-miR-487b-3p
- hsa-miR-493-3p
- hsa-miR-498-5p
- hsa-miR-503-5p
- hsa-miR-507
- hsa-miR-513a-3p
- hsa-miR-513c-5p
- hsa-miR-514a-3p
- hsa-miR-514b-3p
- hsa-miR-517-5p
- hsa-miR-517b-3p
- hsa-miR-517c-3p
- hsa-miR-518a-3p
- hsa-miR-518d-3p
- hsa-miR-518e-3p
- hsa-miR-518f-3p
- hsa-miR-519a-3p
- hsa-miR-519b-3p
- hsa-miR-519c-3p
- hsa-miR-520c-3p
- hsa-miR-522-3p
- hsa-miR-523-3p
- hsa-miR-526a-5p
- hsa-miR-527
- hsa-miR-543
- hsa-miR-548b-3p
- hsa-miR-548c-3p
- hsa-miR-548d-3p
- hsa-miR-548n
- hsa-miR-548o-3p
- hsa-miR-548t-5p
- hsa-miR-548x-3p
- hsa-miR-556-3p
- hsa-miR-557
- hsa-miR-561-3p
- hsa-miR-576-3p
- hsa-miR-577
- hsa-miR-579-3p
- hsa-miR-589-3p
- hsa-miR-590-3p
- hsa-miR-600
- hsa-miR-603
- hsa-miR-640
- hsa-miR-646
- hsa-miR-654-3p
- hsa-miR-655-3p
- hsa-miR-664a-3p
- hsa-miR-675-3p
- hsa-miR-761
- hsa-miR-875-3p
- hsa-miR-922
- hsa-miR-92a-1-5p
- hsa-miR-92b-3p
- hsa-miR-936
- hsa-miR-944
